Organism: Homo sapiens
Source: Enrichr library HMDB Metabolites
Set type: enzymes and proteins linked to a metabolite
Resource: http://www.hmdb.ca/downloads

Genes (39):
CAD CANT1 CDS1 CDS2 CMAS CTPS1 CTPS2 DKFZP686D10173 ENTPD1 ENTPD3 ENTPD8 NME1 NME2 NME4 NME6 NME7 PCYT1A PCYT1B PFKL PFKM PFKP PKLR PKM POLR1A POLR1B
POLR1C POLR1D POLR1E POLR1H POLR2A POLR2B POLR3A POLR3D POLR3G POLR3GL POLR3H POLR3K POLRMT RP11-163G10.1

Set: CTP (HMDB00082)
